# dld1

Organism: Homo sapiens
Source: Harmonizome dataset GeneRIF Biological Term Annotations
Set type: biological term
Association: gene-biological term associations from literature-supported statements describing functions of genes
Measurement: association by literature curation

Genes (23):
- ARHGAP35 (Rho GTPase activating protein 35)
- BNIP3 (BCL2 interacting protein 3)
- CASP9 (caspase 9)
- CDC73 (cell division cycle 73)
- CDH1 (cadherin 1)
- CGB7 (chorionic gonadotropin subunit beta 7)
- DICER1 (dicer 1, ribonuclease III)
- E2F3 (E2F transcription factor 3)
- EGFR (epidermal growth factor receptor)
- ESR2 (estrogen receptor 2)
- FUT1 (fucosyltransferase 1 (H blood group))
- IL18BP (interleukin 18 binding protein)
- KRAS (KRas proto-oncogene, GTPase)
- MIR34A (microRNA 34a)
- NLK (nemo like kinase)
- NOS2 (nitric oxide synthase 2)
- PABPC1 (poly(A) binding protein cytoplasmic 1)
- RASA1 (RAS p21 protein activator 1)
- SIRT1 (sirtuin 1)
- STAT1 (signal transducer and activator of transcription 1)
- TCF7 (transcription factor 7)
- VEGFA (vascular endothelial growth factor A)
- WIF1 (Wnt inhibitory factor 1)
